COP9 signalosome
Homo sapiens, Gene Ontology annotations

A protein complex that catalyzes the deneddylation of proteins, including the cullin component of SCF ubiquitin E3 ligase; deneddylation increases the activity of cullin family ubiquitin ligases. The signalosome is involved in many regulatory process, including some which control development, in many species; also regulates photomorphogenesis in plants; in many species its subunits are highly similar to those of the proteasome.

Identifier: GO:0008180
Synonyms: COP9 complex; CSN
Parent terms: is a nuclear protein-containing complex
Aspect: cellular component
Evidence codes: IBA biological aspect of ancestor; IDA direct assay; IEA electronic annotation; IPI physical interaction; ISS sequence or structural similarity

Genes annotated directly (35):
- TESPA1 (thymocyte expressed, positive selection associated 1): part of, IDA PMID:22561606
- HSPA5 (heat shock protein family A (Hsp70) member 5): colocalizes with, IDA PMID:18850735
- COPS8 (COP9 signalosome subunit 8): part of, IDA PMID:18850735; IPI PMID:25043011; IDA PMID:9535219; IEA; 1 more
- PLCG1 (phospholipase C gamma 1): part of, IDA PMID:22561606
- COPS9 (COP9 signalosome subunit 9): colocalizes with, IDA PMID:23776465 | part of, IDA PMID:26456823
- AMOT (angiomotin): colocalizes with, IDA PMID:18850735
- COPS3 (COP9 signalosome subunit 3): part of, IDA PMID:18850735; IPI PMID:25043011; IBA; IEA
- HSPA7 (heat shock protein family A (Hsp70) member 7 (pseudogene)): colocalizes with, IDA PMID:18850735
- AMOTL1 (angiomotin like 1): colocalizes with, IDA PMID:18850735
- EPB41L2 (erythrocyte membrane protein band 4.1 like 2): colocalizes with, IDA PMID:18850735
- COPS7A (COP9 signalosome subunit 7A): part of, IDA PMID:18850735; IPI PMID:25043011; IEA; IBA
- BASP1 (brain abundant membrane attached signal protein 1): colocalizes with, IDA PMID:18850735
- GRB2 (growth factor receptor bound protein 2): part of, IDA PMID:22561606; IBA; IEA
- HSPA1L (heat shock protein family A (Hsp70) member 1 like): colocalizes with, IDA PMID:18850735
- FLOT1 (flotillin 1): colocalizes with, IDA PMID:18850735
- DOCK7 (dedicator of cytokinesis 7): colocalizes with, IDA PMID:18850735
- THEMIS (thymocyte selection associated): part of, ISS; IEA
- COPS2 (COP9 signalosome subunit 2): part of, IDA PMID:18850735; IPI PMID:25043011; IDA PMID:9535219; IBA
- COPS4 (COP9 signalosome subunit 4): part of, IDA PMID:18850735; IPI PMID:25043011; IBA; IEA
- COPS7B (COP9 signalosome subunit 7B): part of, IDA PMID:18850735; IEA; IBA
- MYH9 (myosin heavy chain 9): colocalizes with, IDA PMID:18850735
- TMOD1 (tropomodulin 1): colocalizes with, IDA PMID:18850735
- SLA (Src like adaptor): part of, IBA
- HSPA1A (heat shock protein family A (Hsp70) member 1A): colocalizes with, IDA PMID:18850735
- GRAP (GRB2 related adaptor protein): part of, IBA
- LAT (linker for activation of T cells): part of, ISS; IEA
- DYNLL1 (dynein light chain LC8-type 1): colocalizes with, IDA PMID:18850735
- HSP90AB1 (heat shock protein 90 alpha family class B member 1): colocalizes with, IDA PMID:18850735
- COPS5 (COP9 signalosome subunit 5): part of, IDA PMID:18850735; IDA PMID:19214193; IPI PMID:25043011; IBA; 1 more
- HSPA6 (heat shock protein family A (Hsp70) member 6): colocalizes with, IDA PMID:18850735
- WDR6 (WD repeat domain 6): colocalizes with, IDA PMID:18850735
- COPS6 (COP9 signalosome subunit 6): part of, IDA PMID:18850735; IPI PMID:25043011; IEA; IBA
- DCAF1 (DDB1 and CUL4 associated factor 1): colocalizes with, IDA PMID:18850735
- GPS1 (G protein pathway suppressor 1): part of, IDA PMID:18850735; IPI PMID:25043011; IBA; IEA
- NCKIPSD (NCK interacting protein with SH3 domain): colocalizes with, IDA PMID:18850735
